Organism: Homo sapiens
Source: Harmonizome dataset PFOCR Pathway Figure Associations 2023
Set type: pathway

Genes (9):
SMAD2, SMAD3, SMAD4, SMAD6, SMAD7, SMURF1, SMURF2, TF, TGFBR1

Set: PMC3048459__F3
TGFB Smad-dependent signaling pathway: TGFB exerts its effect by binding and activating type II receptor (TGFBR2) and then type I receptor (TGFBR1) (Pathway Figure Optical Character Recognition, )
Study: PMC3048459
Link: https://pfocr.wikipathways.org/figures/PMC3048459__F3.html
